nasal polyp
Homo sapiens, Harmonizome dataset TISSUES Curated Tissue Protein Expression Evidence Scores

Focal accumulations of edema fluid in the mucosa of the nose, with hyperplasia of the associated submucosal connective tissue. (BRENDA Tissue and Enzyme Source Ontology, BTO_0000913)

Set type: tissue
Association: protein-tissue associations by integrating evidence from manual literature curation
Measurement: association by literature curation

Genes (10):
- DNAH11 (dynein axonemal heavy chain 11)
- DNAH3 (dynein axonemal heavy chain 3)
- DNAH10 (dynein axonemal heavy chain 10)
- DNAH7 (dynein axonemal heavy chain 7)
- RPL37A (ribosomal protein L37a)
- DNAH6 (dynein axonemal heavy chain 6)
- DNAH8 (dynein axonemal heavy chain 8)
- DNAH9 (dynein axonemal heavy chain 9)
- DNAH1 (dynein axonemal heavy chain 1)
- ZBTB14 (zinc finger and BTB domain containing 14)
